Set: ruffle
Species: Homo sapiens
Database: Harmonizome dataset COMPARTMENTS Text-mining Protein Localization Evidence Scores
Description: Projection at the leading edge of a crawling cell; the protrusions are supported by a microfilament meshwork. (Gene Ontology, GO_0001726)
Set type: cellular component
Association: protein-cellular component associations from automated text-mining of biomedical literature
Measurement: association by text-mining

Genes (253):
RAC3, RAC1, CDC42, AKT1, PLEK, CTTN, SRC, ARF6, PAK1, VAV2, MCF2, PKN1, CRK, EZR, ASAP3, FN1, LAYN, GRB2, VCL, ELMO3, CYTH1, SPRY2, PXN, MSN, PLCD1,
SH3YL1, TFPT, ASAP1, RAC2, ARHGEF7, TIAM1, NCKIPSD, PLEK2, ARF1, ARF5, ARHGAP1, DOCK1, NEXN, FLNA, RAB34, EPS8L3, SWAP70, SPRY1, FSCN1, ARHGDIA, RDX, EPS8, LIMA1, ABHD12B, PAK2,
SPATA13, CSF1, PARVB, CBL, PTPN20, IQGAP1, WAS, TPM1, EGFR, SASH1, VAV1, CDKN2A, WASF2, EPS8L2, BCAR1, ITGB1BP1, OCRL, CYTH4, EPS8L1, PLD2, AMPH, MTMR9, DLC1, RHOQ, FGD5,
ARHGAP35, CDC42EP2, NGF, DAPP1, DNM2, PLCG1, ARHGAP18, STARD13, CALD1, PLS1, MYO6, MYO18A, ILK, SNX9, MAP3K13, GBP5, LMBR1, AP3B2, HRAS, ROCK2, ARHGAP24, ARHGEF26, ELMO2, IQGAP2, JUN,
PARD3B, ARHGEF5, ZNF675, PACSIN2, PARVG, RAP2B, INPP5B, EPB41, PALLD, NRG4, HGF, RIC8A, SAR1A, ARF3, RAB1B, INPP5K, GMFG, GIT1, MCF2L, PFN1, TESC, BTK, HACE1, TF, MTMR6,
AIF1, ALS2, VASP, DGKG, MAP3K12, PTPN11, CPVL, FHOD1, MBTPS1, FMN1, PODXL, RHOB, CDC42EP4, ACAP2, SPRR1A, NCK2, PFN4, MARCKS, TEK, PSD, MTMR3, CYTIP, GRB10, CYFIP2, ACTN4,
CDC42EP5, INS, PFN2, KCNK1, RECK, GAS7, DGKA, PLS3, PLEKHA2, VAV3, NOX3, CALM3, CALM2, CALM1, AKAP11, INPP4B, PTPN12, PLEKHG6, CD2AP, ARHGAP22, GRAP2, RASGRP2, DGKB, INPPL1, AGAP1,
MAP3K10, RAB5A, NHERF1, ANK1, SPHK1, EPHB4, INPP5A, SOS1, TYRO3, INSR, SNX18, ARAP1, RAB20, RUFY1, SNX33, PPP3R2, ADGRG6, CRIP1, ARFGEF2, TWF2, TESK1, DAB2IP, INPP5J, INPP5E, ASB2,
ARHGAP31, THBS1, TNFRSF10C, PIP5K1A, SEBOX, WASH7P, FLNC, RRAS, WASH6P, FSCN3, TJP1, TUFT1, WASHC1, BCAR3, PDE4A, PDGFRB, SORBS2, ADGRE1, FSCN2, SNTG1, KPTN, CDH1, BAIAP2, RET, CCL3,
ROCK1, LYN, RAB10, MYO10, NBPF10, SLA, ACAP1, MICALL2, ADGRE2, SYNJ2, NISCH, MAP2K3, MYO1B, ADAP1, CYTH2, TMOD3, CD44, PYM1, MAPK8, RAB5C, PTK6, PAK3, PDE9A, ARHGEF6, BCR,
WHAMM, SH3KBP1, SKAP2
